Gene set: PMC3930188-813067.f1.pdf-3-SOX4 SOX4
Species: Homo sapiens
Database: Enrichr library Rummagene transcription factors
Study: PMC3930188
Set type: gene sets mined from supplementary tables of open-access papers
Resource: https://rummagene.com/

Genes (71):
SOX9 TCF3 TFB2M TFEC TFAP4 TFAP2C AASS SP5 RBFOX1 TFB1M TFDP1 SREBF1 SOX7 SOX6 AANAT ABCA9 ABCA3 ABCA12 ABCB8 TCF7L2 STAT2 TCF12 TCF25 SRF AASDHPPT
AADACL2 AADAC TFE3 A1CF LMTK1 ABCA4 AAAS ABCA6 AADAT NCEH1 SP2 TEAD1 TCF19 TFCP2 TCF4 VDR TFDP2 SP4 A4GALT AADACL4 TFAP2B STAT5B SP1 ABCA5 TFCP2L1
AACS TCF7L1 USF2 ABCA1 ABCA7 TFEB SPDEF ABCA8 AAMP ABCB7 ABAT SREBF2 AARS1 SPIB XBP1 STAT4 ABCB6 SOX5 TCFL5 TFDP3 UBTF
